# ubiquitin-like modifier activating enzyme activity

Organism: Candidozyma auris
Source: Gene Ontology annotations
Aspect: molecular function
Evidence codes: IEA electronic annotation

Catalysis of the activation of small proteins, such as ubiquitin or ubiquitin-like proteins, through the formation of an ATP-dependent high-energy thiolester bond.

Genes annotated directly: enables, IEA (12):
B9J08_000242 B9J08_000392 B9J08_000515 B9J08_000588 B9J08_001654 B9J08_002340 B9J08_002390 B9J08_005131 CJI97_000517 CJI97_000590 CJI97_001656 CJI97_001934

Identifier: GO:0008641
Parent terms: is a ligase activity, forming carbon-sulfur bonds; is a catalytic activity, acting on a protein; is a ATP-dependent activity
